Gene set: Primary Ciliary Dyskinesia
Species: Homo sapiens
Database: Harmonizome dataset DisGeNET Gene-Disease Associations
Description: An autosomal recessive genetic disease that causes a defect in the action of the cilia lining the respiratory tract (lower and upper, sinuses, Eustachian tube, middle ear) and fallopian tube. (Human Disease Ontology, DOID_9562)
Link: https://www.disgenet.org/browser/0/1/0/C4551720
Set type: disease
Association: gene-disease associations curated from genetic association studies
Measurement: genetic association by data aggregation from genome-wide association and other genetic association studies

Genes (154):
ACOT11, ACVR2B, ADRB2, AGTPBP1, AK7, AKR1C4, BCL2, C5AR1, CA8, CAMP, CBX1, CCDC39, CCDC40, CCL2, CCNO, CD19, CD276, CD40, CDKN2A, CDO1, CDON, CDR2, CDR2L, CEL, CFAP221,
CFAP298, CFAP300, CFTR, CHD7, CMPK1, CMPK2, COX8A, CREB1, CREB3, CREBBP, CRP, CXCL8, CXCR2, DNAAF1, DNAAF11, DNAAF19, DNAAF2, DNAAF3, DNAAF4, DNAAF5, DNAAF6, DNAH1, DNAH11, DNAH3, DNAH5,
DNAH6, DNAH7, DNAH8, DNAH9, DNAI1, DNAI2, DNAJB13, DNAL1, DPCD, DRC1, DRC2, DRC4, DYNLT2, EIF4E, ERBB2, ETFA, ETFDH, FOXJ1, FPR1, GAS2L2, GORASP1, HLA-DQA1, HLA-DRB1, HSP90AA1, HSPA4,
HSPA5, HYDIN, ICAM1, IFT122, IL23R, IL6, INPP5E, KIAA0319, KIFC1, KRT20, LDLRAP1, LRRC56, MBL2, MCIDAS, MLN, MS4A1, NCAM1, NME5, NME7, NME8, NOD2, NOTCH3, NR3C1, NT5E, NTM,
ODAD1, ODAD2, ODAD3, ODAD4, OFD1, OPN1LW, PAG1, PARP9, PCBD1, PCBP4, PNPLA2, POC1B, POLL, POSTN, PPARG, PROC, PTPRC, RBM45, RELA, RFX1, RPGR, RPGRIP1L, RSPH1, RSPH3, RSPH4A,
RSPH6A, RSPH9, RUNX1T1, SCD5, SDC1, SIT1, SLC22A4, SLC22A5, SLC27A5, SNRPB, SPAG1, SPEF2, STK36, SYT1, TEKT1, TNF, TP53, TPO, TRAT1, TRIM67, TRIM9, TUBB, TXN, WDR19, WNK1,
ZIC1, ZIC2, ZIC4, ZMYND10
